propionate-CoA ligase activity
Bos taurus, Gene Ontology annotations

Catalysis of the reaction: ATP + propanoate + CoA = AMP + diphosphate + propanoyl-CoA.

Identifier: GO:0050218
Parent terms: is a short-chain fatty acid-CoA ligase activity
Aspect: molecular function
Evidence codes: IBA biological aspect of ancestor; IEA electronic annotation; ISS sequence or structural similarity

Genes annotated directly (3):
- ACSS3 (acyl-CoA synthetase short chain family member 3): enables, IEA; ISS; IBA
- ACSS1 (acyl-CoA synthetase short chain family member 1): enables, IEA
- ACSS2 (acyl-CoA synthetase short chain family member 2): enables, IEA
